Gene set: mir200c141
Species: Homo sapiens
Database: Harmonizome dataset GeneRIF Biological Term Annotations
Set type: biological term
Association: gene-biological term associations from literature-supported statements describing functions of genes
Measurement: association by literature curation

Genes (7):
ZEB1, MIR200C, FN1, MIR200A, SNAI1, MIR200B, MIR141
